Set: tooth bud
Species: Homo sapiens
Database: Harmonizome dataset TISSUES Text-mining Tissue Protein Expression Evidence Scores
Description: A knoblike tooth primordium developing into an enamel organ surrounded by a dental sac and encasing the dental papilla. (BRENDA Tissue and Enzyme Source Ontology, BTO_0001838)
Set type: tissue
Association: protein-tissue associations from automated text-mining of biomedical literature
Measurement: association by text-mining

Genes (88):
- MSX1 (msh homeobox 1)
- AMELX (amelogenin X-linked)
- AMELY (amelogenin Y-linked)
- PAX9 (paired box 9)
- TBC1D5 (TBC1 domain family member 5)
- MSX2 (msh homeobox 2)
- SHH (sonic hedgehog signaling molecule)
- BMP4 (bone morphogenetic protein 4)
- TENT5A (terminal nucleotidyltransferase 5A)
- SPRY2 (sprouty RTK signaling antagonist 2)
- SOSTDC1 (sclerostin domain containing 1)
- TUFT1 (tuftelin 1)
- PRTG (protogenin)
- SPRY4 (sprouty RTK signaling antagonist 4)
- SPRY3 (sprouty RTK signaling antagonist 3)
- FLRT2 (fibronectin leucine rich transmembrane protein 2)
- PLXNB3 (plexin B3)
- RAB7A (RAB7A, member RAS oncogene family)
- AMBN (ameloblastin)
- FLRT3 (fibronectin leucine rich transmembrane protein 3)
- EAF2 (ELL associated factor 2)
- LEF1 (lymphoid enhancer binding factor 1)
- CYP26C1 (cytochrome P450 family 26 subfamily C member 1)
- ITM2A (integral membrane protein 2A)
- PITX2 (paired like homeodomain 2)
- TBX22 (T-box transcription factor 22)
- GTF2IRD1 (GTF2I repeat domain containing 1)
- PLXNC1 (plexin C1)
- MMP20 (matrix metallopeptidase 20)
- SLC7A8 (solute carrier family 7 member 8)
- PLXNB2 (plexin B2)
- AMTN (amelotin)
- FGF4 (fibroblast growth factor 4)
- FGF3 (fibroblast growth factor 3)
- SLC12A2 (solute carrier family 12 member 2)
- SPRY1 (sprouty RTK signaling antagonist 1)
- FGF1 (fibroblast growth factor 1)
- JAG2 (jagged canonical Notch ligand 2)
- GTF2I (general transcription factor IIi)
- PLXNA1 (plexin A1)
- PLXNB1 (plexin B1)
- WNT1 (Wnt family member 1)
- KIF3A (kinesin family member 3A)
- DLX1 (distal-less homeobox 1)
- DSPP (dentin sialophosphoprotein)
- RGMB (repulsive guidance molecule BMP co-receptor b)
- CYP26B1 (cytochrome P450 family 26 subfamily B member 1)
- ELL (elongation factor for RNA polymerase II)
- IRF6 (interferon regulatory factor 6)
- XBP1 (X-box binding protein 1)
- SATB1 (SATB homeobox 1)
- TNC (tenascin C)
- NRP1 (neuropilin 1)
- FGF8 (fibroblast growth factor 8)
- NEO1 (neogenin 1)
- SLC7A5 (solute carrier family 7 member 5)
- DCC (DCC netrin 1 receptor)
- NRP2 (neuropilin 2)
- EMD (emerin)
- SPARC (secreted protein acidic and cysteine rich)
- PDPN (podoplanin)
- ENAM (enamelin)
- WNT10B (Wnt family member 10B)
- SLC3A2 (solute carrier family 3 member 2)
- KRT14 (keratin 14)
- SLC12A1 (solute carrier family 12 member 1)
- NOTCH1 (notch receptor 1)
- KLK4 (kallikrein related peptidase 4)
- LRP6 (LDL receptor related protein 6)
- IKBKG (inhibitor of nuclear factor kappa B kinase regulatory subunit gamma)
- CYP26A1 (cytochrome P450 family 26 subfamily A member 1)
- SPP1 (secreted phosphoprotein 1)
- FGF9 (fibroblast growth factor 9)
- FGFR2 (fibroblast growth factor receptor 2)
- DIO2 (iodothyronine deiodinase 2)
- HSPA9 (heat shock protein family A (Hsp70) member 9)
- AXIN2 (axin 2)
- NDUFA5 (NADH:ubiquinone oxidoreductase subunit A5)
- MNX1 (motor neuron and pancreas homeobox 1)
- AXIN1 (axin 1)
- TIMP2 (TIMP metallopeptidase inhibitor 2)
- TGFB1 (transforming growth factor beta 1)
- TNF (tumor necrosis factor)
- MMP11 (matrix metallopeptidase 11)
- WNT5A (Wnt family member 5A)
- COL2A1 (collagen type II alpha 1 chain)
- LDLRAD4 (low density lipoprotein receptor class A domain containing 4)
- DLK1 (delta like non-canonical Notch ligand 1)
